positive regulation of actin filament bundle assembly
Saccharomyces cerevisiae S288C, Gene Ontology annotations

Any process that activates or increases the frequency, rate or extent of the assembly of actin filament bundles.

Identifier: GO:0032233
Synonyms: up regulation of actin filament bundle formation; up-regulation of actin filament bundle formation; upregulation of actin filament bundle formation
Parent terms: is a regulation of actin filament bundle assembly; is a positive regulation of cellular component biogenesis; is a positive regulation of cytoskeleton organization; is a positive regulation of supramolecular fiber organization
Regulates: positively regulates actin filament bundle assembly
Child terms with annotated genes: positive regulation of formin-nucleated actin cable assembly (5)
Aspect: biological process
Evidence codes: IBA biological aspect of ancestor; IDA direct assay

Genes annotated directly (2):
- AIP5 (Aip5p): acts upstream of or within, IDA PMID:31699995 | involved in, IBA
- LAS17 (actin-binding protein LAS17): involved in, IDA PMID:19158382

Further genes annotated to more specific terms (5):
- BUD6 (formin-mediated actin nucleation enhancer)
- GIC2 (Gic2p)
- PFY1 (profilin)
- RHO3 (Rho family GTPase RHO3)
- RHO4 (Rho family GTPase RHO4)
